Gene list: Familial porencephaly ORPHA:99810
Species: Homo sapiens
Database: Enrichr library Orphanet Augmented 2021
Set type: genes associated with a disease
Resource: http://www.orphadata.org/

Genes (100):
ADAMTS12 ADAMTS15 ADAMTSL1 ADGRL2 AMOTL2 ANGPTL2 ANTXR1 BCAR1 BGN CACNA2D1 CALD1 CAV1 CAVIN1 CCN1 CCN2 CDH11 CHST3 CNN3 COL12A1 COL16A1 COL1A1 COL3A1 COL4A1 COL4A2 COL5A1
COL5A2 COL6A1 DAB2IP DENND2B DKK3 DOCK1 DPYSL3 EDIL3 EDNRA EFEMP1 EGFR EHD2 FAT1 FAT4 FBLIM1 FBN1 FBXL7 FERMT2 FKBP10 FKBP9 FLNC FN1 FSTL1 GJA1 GLI2
GLI3 GNG12 GPX8 HSPG2 HTRA1 KIRREL1 LAMB1 LAMB2 LAMC1 LHFPL6 LIFR LRIG3 MCAM MID1 MMP2 MPDZ NAV2 NES NNMT NUAK1 PALLD PARVA PCDH18 PHLDB1 PLS3
POSTN PTPN21 PTPRG PXDN RAI14 RBFOX2 RND3 SCARA3 SFRP1 SLIT2 SMARCA1 SNAI2 SNX7 SRPX SYDE1 TEAD1 TENM3 THY1 TIMP3 TJP1 TMEM47 TNC TPM1 WWTR1 YAP1
